iModulon: Uncharacterized-12 iModulon
Species: Pseudomonas aeruginosa PAO1
Database: iModulonDB, dataset precise364
Category: Uncharacterized
Method: independent component analysis of an RNA expression compendium
Expression variance explained: 0.39%

Member genes:
- PA0047: hypothetical protein [Function unknown]
- PA0123: transcriptional regulator [Transcription]
- PA0133: HTH-type transcriptional activator BauR [Transcription]
- tonB2 (PA0197): transporter TonB [Cell wall/membrane/envelope biogenesis]
- exbB1 (PA0198): transporter ExbB [Intracellular trafficking, secretion, and vesicular transport]
- exbD1 (PA0199): biopolymer transport protein ExbD [Intracellular trafficking, secretion, and vesicular transport]
- PA0202: amidase [Translation, ribosomal structure and biogenesis]
- PA0203: ABC transporter [Amino acid transport and metabolism]
- PA0205: ABC transporter permease [Amino acid transport and metabolism]
- mdcA (PA0208): malonate decarboxylase subunit alpha [Lipid transport and metabolism]
- PA0214: acyl transferase [Lipid transport and metabolism]
- PA0272: transcriptional regulator [Transcription]
- PA0306: transcriptional regulator [Transcription]
- PA0450: phosphate transporter [Intracellular trafficking, secretion, and vesicular transport]
- PA0975: radical activating enzyme [Coenzyme transport and metabolism]
- PA0976: 7-cyano-7-deazaguanine synthase [Nucleotide transport and metabolism]
- PA1015: transcriptional regulator [Transcription]
- PA1037: hypothetical protein [Function unknown]
- PA1129: glutathione transferase FosA [Amino acid transport and metabolism]
- PA1182: transcriptional regulator [Transcription]
- PA1251: chemotaxis transducer [Cell motility]
- PA1253: semialdehyde dehydrogenase [Energy production and conversion]
- PA1415: hypothetical protein [Function unknown]
- PA1416: hypothetical protein [Energy production and conversion]
- PA1484: transcriptional regulator [Transcription]
- PA1501: hypothetical protein [Carbohydrate transport and metabolism]
- PA1577: hypothetical protein [Function unknown]
- PA1598: 3-methyl-2-oxobutanoate hydroxymethyltransferase [Coenzyme transport and metabolism]
- PA1653: transcriptional regulator [Transcription]
- folE2 (PA1674): GTP cyclohydrolase I [Coenzyme transport and metabolism]
- PA1747: hypothetical protein
- PA1748: enoyl-CoA hydratase [Lipid transport and metabolism]
- nhaB (PA1820): Na(+)/H(+) antiporter NhaB [Inorganic ion transport and metabolism]
- PA1833a: alpha/beta hydrolase [Function unknown]
- PA1872: hypothetical protein [Function unknown]
- PA1874: hypothetical protein [Cell wall/membrane/envelope biogenesis]
- PA1882: transporter [Intracellular trafficking, secretion, and vesicular transport]
- PA1906: hypothetical protein [Nucleotide transport and metabolism]
- PA1907: hypothetical protein [Function unknown]
- PA1908: major facilitator superfamily transporter [Amino acid transport and metabolism]
- PA1914: hypothetical protein [Cell motility]
- PA1960: hypothetical protein [Transcription]
- PA2117: hypothetical protein
- PA2125: aldehyde dehydrogenase [Energy production and conversion]
- PA2145: hypothetical protein
- PA2157: hypothetical protein [Function unknown]
- PA2202: amino acid permease [Intracellular trafficking, secretion, and vesicular transport]
- PA2274: hypothetical protein
- PA2319: transposase [Replication, recombination and repair]
- mtlZ (PA2344): fructokinase [Carbohydrate transport and metabolism]
- lldA (PA2382): L-lactate dehydrogenase [Energy production and conversion]
- pvdE (PA2397): pyoverdine biosynthesis protein PvdE [Inorganic ion transport and metabolism]
- PA2441: hypothetical protein
- PA2454: hypothetical protein [Translation, ribosomal structure and biogenesis]
- PA2487: hypothetical protein
- PA2500: major facilitator superfamily transporter [Inorganic ion transport and metabolism]
- PA2563: sulfate transporter [Inorganic ion transport and metabolism]
- PA2589: hypothetical protein [Amino acid transport and metabolism]
- PA2754a: hypothetical protein
- PA2759: hypothetical protein
- PA2761: hypothetical protein
- PA2763a: hypothetical protein
- PA2791: hypothetical protein
- PA2914: ABC transporter permease [Inorganic ion transport and metabolism]
- PA2919: hypothetical protein
- hisM (PA2925): histidine ABC transporter permease HisM [Amino acid transport and metabolism]
- PA3021: hypothetical protein [Function unknown]
- PA3288: hypothetical protein [Secondary metabolites biosynthesis, transport, and catabolism]
- PA3310: hypothetical protein [Function unknown]
- PA3325: hypothetical protein [Function unknown]
- PA3404: hypothetical protein [Cell wall/membrane/envelope biogenesis]
- PA3457: hypothetical protein [Function unknown]
- PA3467: major facilitator superfamily transporter [Amino acid transport and metabolism]
- PA3573: major facilitator superfamily transporter [Amino acid transport and metabolism]
- PA3663: hypothetical protein [Function unknown]
- PA3711: transcriptional regulator [Transcription]
- PA3722: hypothetical protein
- PA3741: acyl-CoA thioesterase [Lipid transport and metabolism]
- PA3780: hypothetical protein [Carbohydrate transport and metabolism]
- PA3781: transporter [Carbohydrate transport and metabolism]
- PA3783: hypothetical protein [Secondary metabolites biosynthesis, transport, and catabolism]
- PA3788: hypothetical protein [Function unknown]
- PA3960: hypothetical protein
- PA3993: transposase [Replication, recombination and repair]
- PA4039: hypothetical protein [Cell motility]
- hpaC (PA4092): 4-hydroxyphenylacetate 3-monooxygenase small subunit [Function unknown]
- PA4126: major facilitator superfamily transporter [Carbohydrate transport and metabolism]
- hpcG (PA4127): 2-oxo-hepta-3-ene-1,7-dioic acid hydratase [Secondary metabolites biosynthesis, transport, and catabolism]
- PA4128: 2,4-dihydroxyhept-2-ene-1,7-dioic acid aldolase [Carbohydrate transport and metabolism]
- PA4135: transcriptional regulator [Transcription]
- PA4179: porin [Function unknown]
- PA4191: iron/ascorbate oxidoreductase [Energy production and conversion]
- PA4350: hypothetical protein [Function unknown]
- PA4351: acyltransferase [Lipid transport and metabolism]
- PA4355: major facilitator superfamily transporter [Amino acid transport and metabolism]
- xenB (PA4356): xenobiotic reductase [Energy production and conversion]
- PA4382: hypothetical protein [Function unknown]
- PA4473: hypothetical protein [Function unknown]
- PA4499: transcriptional regulator [Transcription]
- PA4637a: hypothetical protein
- lldP (PA4770): L-lactate permease [Energy production and conversion]
- PA4806: transcriptional regulator [Transcription]
- PA5028: hypothetical protein [Cell cycle control, cell division, chromosome partitioning]
- PA5031: short-chain dehydrogenase [Lipid transport and metabolism]
- PA5059: transcriptional regulator [Transcription]
- PA5120: hypothetical protein
- PA5219: hypothetical protein [Amino acid transport and metabolism]
- PA5229: hypothetical protein [Function unknown]
- PA5252a: hypothetical protein [Function unknown]
- ubiA (PA5358): 4-hydroxybenzoate octaprenyltransferase [Coenzyme transport and metabolism]
- PA5405: hypothetical protein
- glyA1 (PA5415): serine hydroxymethyltransferase [Amino acid transport and metabolism]
- PA5428: transcriptional regulator [Transcription]
- PA5474: metalloprotease [Function unknown]
